tubulin deacetylase activity
Danio rerio, Gene Ontology annotations

Catalysis of the reaction: N-acetyl(alpha-tubulin) + H2O = alpha-tubulin + acetate.

Identifier: GO:0042903
Parent terms: is a hydrolase activity, acting on carbon-nitrogen (but not peptide) bonds, in linear amides; is a protein lysine deacetylase activity
Aspect: molecular function
Evidence codes: ISS sequence or structural similarity

Genes annotated directly (1):
- sirt2 (sirtuin 2 (silent mating type information regulation 2, homolog) 2 (S. cerevisiae)): enables, ISS
